# Gly-tRNA(Ala) deacylase activity

Organism: Drosophila melanogaster
Source: Gene Ontology annotations
Aspect: molecular function
Evidence codes: IDA direct assay; IEA electronic annotation

Catalysis of the reaction: glycyl-tRNA(Ala) + H2O = tRNA(Ala) + glycine + H+.

Genes annotated directly (1):
- Dtd (D-aminoacyl-tRNA deacylase): enables, IDA PMID:27224426; IDA PMID:28362257; IEA

Identifier: GO:0106026
Parent terms: is a aminoacyl-tRNA deacylase activity
